# female germline ring canal formation

Organism: Drosophila melanogaster
Source: Gene Ontology annotations
Aspect: biological process
Evidence codes: IDA direct assay; IGI genetic interaction; IMP mutant phenotype

Assembly of the intercellular bridges that connect the germ-line cells of a female cyst.

Genes annotated directly (11):
- arm (armadillo): involved in, IGI with Btk PMID:25803041
- Btk (Bruton tyrosine kinase): involved in, IMP PMID:25803041; IDA PMID:9655810; IMP PMID:9660965; IDA PMID:9660966
- cher (cheerio): involved in, IMP PMID:9093858
- Cortactin (cortactin): involved in, IMP PMID:14706700
- flw (flapwing): involved in, IMP PMID:15269282; IMP PMID:23936219
- Hsp60C (Heat shock protein 60C): involved in, IMP PMID:18386820
- kel (kelch): involved in, IDA PMID:7925006; IMP PMID:9265647
- pcs (parcas): involved in, IMP PMID:25803041
- Pen (Pendulin): involved in, IMP PMID:12435357
- rngo (rings lost): involved in, IMP PMID:21444692
- Src64B (Src oncogene at 64B): involved in, IMP PMID:16775001; IMP PMID:9655810

Further genes annotated to more specific terms (1):
hts

Identifier: GO:0007301
Parent terms: is a germline ring canal formation; part of germarium-derived egg chamber formation; part of ovarian nurse cell to oocyte transport
Child terms with annotated genes: female germline ring canal formation, actin assembly (3)
